MECARBAM
Homo sapiens, DSigDB

Evidence: PubChem bioassay activity

Targets (2):
- AHR (aryl hydrocarbon receptor): Potency 15.3553 uM; AhR Potency (uM) 15.956 uM
- VDR (vitamin D receptor): Potency 50.1187 uM
